Organism: Homo sapiens
Source: ChEA3 tissue library, skin
Content: genes co-expressed with the factor in samples of this tissue

Co-expressed genes (300):
PTEN, ARRDC3, REV3L, ABCA1, BNIP3L, SDCBP, STAT2, CREBRF, TCP11L2, KLHL24, ANKRD10, FYCO1, CAT, SETDB2, SH3BGRL, FNIP1, MGST3, KIDINS220, DPYSL2, B2M, LONP2, RAP2B, FBXL5, RO60, TANK,
RAB9A, CRBN, PNPLA8, CHP1, FMO5, TMEM59, OSBPL1A, DENND4C, CHURC1, ANKRD29, SCP2, TTC39C, ZBTB20, PDE5A, PARP9, IGBP1, GNG2, ENPP2, PDGFRA, FOS, DCN, CD302, ANKRD28, FAM171B, ZMYM5,
ZNF460, TAPBP, RP11-288E14.2, NBPF19, NUDT3, LPAR6, IFITM2, RPL15, PTPN13, ZFX, CC2D2A, CRYBG3, SECISBP2L, UBR2, FTL, FTLP3, RGPD5, BLTP1, FGD4, ARSD, SYNE1, CSNK1A1, GSTM2, LYL1, KAT6B,
ZC3H11B, ARL15, LRRK2, AC018738.2, EEF1A1P8, PPFIBP2, VPS8, FTLP5, RP4-725G10.3, ARID5B, LUM, RP11-466F5.6, MRPS36P1, RPS16P9, SLC35A1, CHD9, RICTOR, SLC30A4, HIBCH, ZNF250, SERINC1, ARB2A, LGALS3, ANK2, RNF13,
ADD3, SLC68A2P, CAMK2D, PRXL2C, BNC2, EEF1A1P2, SEC22B, MYO9A, TLK1, SELENBP1, N4BP2L2, RPL3P1, BICC1, NAALADL2, FCGRT, RP11-439L8.2, RP11-111F16.2, EEF1A1P29, ACOX1, DOP1A, TBL1XR1, CASP1, CNGB3, RP11-553P9.1, GOLGB1,
ZBED6, ATRX, DMXL1, FLG2, TCEA3, NBPF10, NBAS, RALGAPA1, EEF1GP1, HYDIN2, SSBP2, MDM2, CTD-2158P22.1, VPS41, RUFY3, ARL6IP5, PFKFB2, SLC66A3, FTLP2, OMA1, LYST, ASAH1, YPEL5, RUNX1T1, AKAP19,
FBXO32, CTTN, KLHL28, STOM, SERINC3, RBMS3, STK32A, DNAJC19, CEP350, DYNLT3, ZNF704, RP11-64K7.1, KIZ, SGK3, KAT2B, LILRA2, BDH2, PLD1, FAM114A1, RP11-484L7.2, RPL3P8, ITPR2, LAMP2, KANSL1L, ZNF442,
PIK3IP1, PDGFD, FBXL20, BNIP2, CPQ, FKBP1C, SLAMF6, AQP1, BRAF, AKR1C6P, ASB11, RPL3P9, SMPD4P1, ATXN1, RP11-114H7.1, RAPGEF6, RMDN1, RP11-611O2.3, WASHC2C, FRG2HP, RPL3P5, GNB4, TBC1D15, PDXDC2P, ALDH7A1P2,
DCUN1D4, ATOSA, NBPF14, DHRS3, ORAI3, MKLN1, MEGF9, ARRB1, SBF2, AHCYL2, ZNF516, ABCA9, CYP4V2, GAS7, RPL3P3, RP11-74M13.4, EEF1A1P22, EEF1A1P14, CTD-2063L20.1, IFNGR1, RP11-362F19.2, RNASEL, ABCA5, CFH, PNRC1,
SKIC3, GTF2H1, SRP14, C6orf62, RP11-9D8.1, ATL3, MITF, AP000347.2, RPL21P7, OSBPL9, HADHB, ARHGEF6, RP11-453N18.1, EEF1A1P38, AMN1, RP11-56H7.2, CPNE3, EEF1A1P36, HERC1, ANKRD36, ACTG1P11, ACTG1P2, RPL7, PIP4K2A, RPL3P12,
MEIS1, RB1CC1, TAX1BP1, GSTM3, SGCE, VPS13C, RP11-134K1.2, DENND10, SIGLEC8, GPNMB, ARHGAP5, ZNF394, PFDN5, SEC31A, ATL1, SNX13, LSAMP, PMPCB, NPM1P36, UTS2B, RPL7P52, RPL3P7, CDH19, NSMCE2, BANF1P3,
EEF1A1P34, TCERG1L, SKP1, PHACTR2, TRAPPC6A, DPYD, NBEAL1, EPHX2, RP11-353H3.1, RPL3P10, ASPA, DTWD1, TRPS1, CH17-13I23.1, RPL34, AP000436.4, RPL7P8, CTD-2542C24.2, ZNF14, CALCOCO2, ABCA8, EEF1A1P28, GAPDHP64, FKBP9, RPL7P12

Transcription factor: HBP1 (HMG-box transcription factor 1)
